lymphocyte chemotaxis
Homo sapiens, Harmonizome dataset GO Biological Process Annotations 2025

The directed movement of a lymphocyte in response to an external stimulus. (Gene Ontology, GO_0048247)

Link: http://amigo.geneontology.org/amigo/term/GO:0048247
Set type: biological process
Association: gene-biological process associations from curated gene annotations
Measurement: association by literature curation

Genes (22):
ADAM8, CCL26, CCL3, CH25H, CKLF, CLSTN1, CXCL10, CXCL11, CXCL12, CXCL13, CXCL16, CYP7B1, DEFA1, DEFA4, GAS6, GPR15LG, GPR183, HSD3B7, MSMP, PIK3CG, SAA2, SLC12A2
